Disease: dilated cardiomyopathy 1G
Species: Rattus norvegicus
Database: Rat Genome Database disease ontology annotations
Description: A dilated cardiomyopathy that has material basis in mutation in the TTN gene on chromosome 2q31.
Identifier: DOID:0110430
Synonyms: CMD1G
Parent terms: is a monogenic disease; is a dilated cardiomyopathy
Evidence codes: ISO sequence orthology; ISS sequence or structural similarity

Genes annotated directly (2):
- Ttn (titin): ISO from CTD; ISO from OMIM; ISO from ClinVar PMID:10051295; 1 more
- Dsp (desmoplakin): ISO from ClinVar PMID:25741868
